# NONHSAG047380

Organism: Homo sapiens
Source: miEAA, NPInter mature

microRNAs (3):
hsa-miR-323a-3p hsa-miR-370-3p hsa-miR-543
